Organism: Arabidopsis thaliana
Source: Gene Ontology annotations
Aspect: biological process
Evidence codes: IEA electronic annotation

Genes annotated directly (1):
- GRV2 (DNAJ heat shock N-terminal domain-containing protein): involved in, IEA

Further genes annotated to more specific terms (1):
- AT5G18525 (protein serine/threonine kinase)

GO term: regulation of early endosome to late endosome transport
Any process that modulates the frequency, rate or extent of early endosome to late endosome transport.
Identifier: GO:2000641
Parent terms: is a regulation of intracellular transport; is a regulation of vesicle-mediated transport
Regulates: regulates early endosome to late endosome transport
Child terms with annotated genes: positive regulation of early endosome to late endosome transport (1)
